Organism: Mus musculus
Source: TFLink, small- and large-scale evidence

Targets (17):
- Spi1 (Spi-1 proto-oncogene)
- Igkv10-96 (immunoglobulin kappa variable 10-96)
- Igh (immunoglobulin heavy chain complex)
- Cd79b (CD79B antigen)
- Aldh1a2 (aldehyde dehydrogenase family 1, subfamily A2)
- Aldh1a7 (aldehyde dehydrogenase family 1, subfamily A7)
- Igk (immunoglobulin kappa chain complex)
- Slc22a1 (solute carrier family 22 (organic cation transporter), member 1)
- Pou2f1 (POU domain, class 2, transcription factor 1)
- Spib (Spi-B transcription factor (Spi-1/PU.1 related))
- Btk (Bruton agammaglobulinemia tyrosine kinase)
- Lgals1 (lectin, galactose binding, soluble 1)
- Cxcr5 (C-X-C motif chemokine receptor 5)
- Pou2f2 (POU domain, class 2, transcription factor 2)
- Id3 (inhibitor of DNA binding 3)
- Igh-VJ558 (immunoglobulin heavy chain (J558 family))
- Id2 (inhibitor of DNA binding 2)

Transcription factor: Pou2af1 (POU domain, class 2, associating factor 1)
